Cell type: Epithelial cell, Thymus
Species: Homo sapiens
Database: CellMarker 2.0
Cell Ontology: CL:0000066
Papers: The Lineage Differentiation and Dynamic Heterogeneity of Thymic Epithelial Cells During Thymus Organogenesis. Frontiers in immunology 2022 (PMID 35273595) | Active Wnt/beta-catenin signaling is required for embryonic thymic epithelial development and functionality ex vivo. Immunobiology 2014 (PMID 24768153) | A cell atlas of human thymic development defines T cell repertoire formation. Science (New York, N.Y.) 2020 (PMID 32079746) | CD90 Marks a Mesenchymal Program in Human Thymic Epithelial Cells In Vitro and In Vivo. Frontiers in immunology 2022 (PMID 35371075) | Membrane marker selection for segmenting single cell spatial proteomics data. Nature communications 2022 (PMID 35422106)
Tissue: Thymus
Condition: normal

Marker genes (27):
- FOXI1 (forkhead box I1): experiment (PMID 32079746)
- DCLK1 (doublecortin like kinase 1): experiment (PMID 35273595)
- CHGA (chromogranin A): experiment (PMID 32079746)
- KRT14 (keratin 14): experiment (PMID 32079746)
- SPINK5 (serine peptidase inhibitor Kazal type 5): experiment (PMID 35273595)
- NEUROD1 (neuronal differentiation 1): experiment (PMID 32079746)
- Ccl21a: experiment (PMID 35273595)
- EPCAM (epithelial cell adhesion molecule): experiment (PMID 32079746, 35371075)
- PAN-CK: experiment (PMID 35422106)
- MYOD1 (myogenic differentiation 1): experiment (PMID 32079746)
- IVL (involucrin): experiment (PMID 35273595)
- KRT10 (keratin 10): experiment (PMID 35273595)
- PSMB11 (proteasome subunit beta 11): experiment (PMID 32079746)
- KRT1 (keratin 1): experiment (PMID 32079746)
- WNT4 (Wnt family member 4): experiment (PMID 24768153)
- CHRNA1 (cholinergic receptor nicotinic alpha 1 subunit): experiment (PMID 32079746)
- HOXB2 (homeobox B2): reported as K8; experiment (PMID 24768153)
- AIRE (autoimmune regulator): experiment (PMID 32079746)
- LY6S (lymphocyte antigen 6 family member S): experiment (PMID 35273595)
- AVIL (advillin): experiment (PMID 35273595)
- PDPN (podoplanin): experiment (PMID 35371075)
- FEZF2 (FEZ family zinc finger 2): experiment (PMID 35273595)
- ITGB4 (integrin subunit beta 4): reported as CD104; experiment (PMID 35371075)
- DLK2 (delta like non-canonical Notch ligand 2): experiment (PMID 32079746)
- FOXN1 (forkhead box N1): experiment (PMID 32079746)
- FZD4 (frizzled class receptor 4): experiment (PMID 24768153)
- ITGA6 (integrin subunit alpha 6): experiment (PMID 35273595)
